# RUNX2 (RUNX family transcription factor 2)

Organism: Homo sapiens
Source: TFLink, small-scale evidence

Targets (26):
- AR (androgen receptor): inferred by curator [TRRUST]; PMID 29087512, 24648349
- BGLAP (bone gamma-carboxyglutamate protein): chromatin immunoprecipitation assay, inferred by curator [ReMap, TFactS_via_DoRothea]; PMID 22761861, 17707335, 29126285
- CIITA (class II major histocompatibility complex transactivator): chromatin immunoprecipitation assay, inferred by curator [FANTOM4_via_DoRothEA, GTRD]; PMID 11777970, 27924024, 20211142
- COL10A1 (collagen type X alpha 1 chain): chromatin immunoprecipitation assay, inferred by curator [ReMap, TFactS_via_DoRothea]; PMID 19116917, 22761861, 29126285
- ELANE (elastase, neutrophil expressed): inferred by curator [TRRUST]; PMID 29087512, 14594802
- ESR1 (estrogen receptor 1): chromatin immunoprecipitation assay, electrophoretic mobility shift assay, inferred by curator [GTRD, HTRI, TFactS_via_DoRothea, TRRUST]; PMID 17350616, 22761861, 27924024, 29087512, 22900683, 11604227
- GADD45B (growth arrest and DNA damage inducible beta): chromatin immunoprecipitation assay, inferred by curator [GTRD, ReMap, TFactS_via_DoRothea]; PMID 22761861, 29126285, 27924024, 16144844
- IBSP (integrin binding sialoprotein): chromatin immunoprecipitation assay, electrophoretic mobility shift assay, inferred by curator [HTRI, ReMap, TRRUST]; PMID 23485603, 29126285, 29087512, 17956871, 22900683, 16000302
- IHH (Indian hedgehog signaling molecule): chromatin immunoprecipitation assay, inferred by curator [GTRD, ReMap, TRRUST]; PMID 21328448, 29087512, 29126285, 27924024
- KLK3 (kallikrein related peptidase 3): inferred by curator [TRRUST]; PMID 29087512, 16237704
- KLKB1 (kallikrein B1): inferred by curator [TRRUST]; PMID 29087512, 16237704
- LGALS3 (galectin 3): chromatin immunoprecipitation assay, inferred by curator [ReMap, TFactS_via_DoRothea, TRRUST]; PMID 29126285, 22761861, 29087512, 19020999
- LRP5 (LDL receptor related protein 5): chromatin immunoprecipitation assay, inferred by curator [ReMap, TRRUST]; PMID 21542013, 29087512, 29126285
- MMP13 (matrix metallopeptidase 13): chromatin immunoprecipitation assay, inferred by curator [GTRD, ReMap, TFactS_via_DoRothea, TRRUST]; PMID 29126285, 15564063, 16144844, 19121369, 22761861, 27924024 and 1 more
- MMP2 (matrix metallopeptidase 2): chromatin immunoprecipitation assay, inferred by curator [GTRD, TRRUST]; PMID 29087512, 27924024, 22641097
- NELL1 (neural EGFL like 1): inferred by curator [TFactS_via_DoRothea]; PMID 22761861, 17042739
- PIP (prolactin induced protein): inferred by curator [TRRUST]; PMID 29087512, 21809344
- PLAU (plasminogen activator, urokinase): chromatin immunoprecipitation assay, inferred by curator [ReMap, TRRUST]; PMID 29087512, 29126285, 18331818
- PTH (parathyroid hormone): inferred by curator [TRRUST]; PMID 29087512, 11814673
- SMAD6 (SMAD family member 6): chromatin immunoprecipitation assay, inferred by curator [GTRD, ReMap, TFactS_via_DoRothea]; PMID 22761861, 17215250, 29126285, 27924024
- SNAI2 (snail family transcriptional repressor 2): chromatin immunoprecipitation assay, inferred by curator [ReMap, TRRUST]; PMID 29087512, 29126285, 22641097
- SNAI3 (snail family transcriptional repressor 3): chromatin immunoprecipitation assay, inferred by curator [GTRD, TRRUST]; PMID 29087512, 27924024, 22641097
- SP7 (Sp7 transcription factor): chromatin immunoprecipitation assay, inferred by curator [GTRD, ReMap, TRRUST]; PMID 27924024, 29087512, 29126285, 18331818
- TWIST1 (twist family bHLH transcription factor 1): chromatin immunoprecipitation assay, inferred by curator [ReMap, TRRUST]; PMID 21503964, 29126285, 22641097, 21931630, 29087512
- VEGFA (vascular endothelial growth factor A): chromatin immunoprecipitation assay, inferred by curator [GTRD, ReMap, TRRUST]; PMID 29126285, 22641097, 19509297, 27924024, 29087512
- VEGFC (vascular endothelial growth factor C): chromatin immunoprecipitation assay, inferred by curator [ReMap, TRRUST]; PMID 29087512, 29126285, 22641097
